# alkylglycerol kinase activity

Organism: Macaca mulatta
Source: Gene Ontology annotations
Aspect: molecular function
Evidence codes: IEA electronic annotation

Catalysis of the reaction: 1-alkyl-sn-glycerol + ATP = 1-alkyl-sn-glycerol 3-phosphate + ADP + 2 H+.

Genes annotated directly (3):
- DGKZ (diacylglycerol kinase zeta): enables, IEA
- DGKA (diacylglycerol kinase alpha): enables, IEA
- DGKQ (diacylglycerol kinase theta): enables, IEA

Identifier: GO:0047649
Parent terms: is a kinase activity; is a phosphotransferase activity, alcohol group as acceptor
